# Nuclear cataract

Organism: Homo sapiens
Source: Human Phenotype Ontology gene annotations

A nuclear cataract is an opacity or clouding that develops in the lens nucleus. That is, a nuclear cataract is one that is located in the center of the lens. The nucleus tends to darken changing from clear to yellow and sometimes brown.

Genes with this phenotype in their diseases (29):
- GJA1 (gap junction protein alpha 1): Autosomal dominant palmoplantar keratoderma and congenital alopecia (ORPHA:1010, occasional)
- CRYBA1 (crystallin beta A1): cataract 10 multiple types (OMIM:600881, 11/11)
- CFAP410 (cilia and flagella associated protein 410): Retinal Dystrophy with or without Macular Staphyloma (OMIM:617547)
- FYCO1 (FYVE and coiled-coil domain autophagy adaptor 1): cataract 18 (OMIM:610019)
- PRG4 (proteoglycan 4): Camptodactyly-arthropathy-coxa-vara-pericarditis syndrome (ORPHA:2848, very rare)
- ZNF408 (zinc finger protein 408): exudative vitreoretinopathy 6 (OMIM:616468, 1/6)
- CRYGC (crystallin gamma C): cataract 2, multiple types (OMIM:604307)
- WFS1 (wolframin ER transmembrane glycoprotein): cataract 41 (OMIM:116400)
- CRYGS (crystallin gamma S): cataract 20 multiple types (OMIM:116100, 7/7)
- CHMP4B (charged multivesicular body protein 4B): cataract 31 multiple types (OMIM:605387)
- MVK (mevalonate kinase): mevalonic aciduria (OMIM:610377, 2/3)
- CRYBA4 (crystallin beta A4): cataract 23 (OMIM:610425, 2/2)
- CRYBB1 (crystallin beta B1): cataract 17 multiple types (OMIM:611544)
- CRYBB3 (crystallin beta B3): cataract 22 multiple types (OMIM:609741, 6/6)
- NR2E3 (nuclear receptor subfamily 2 group E member 3): retinitis pigmentosa 37 (OMIM:611131, 2/14)
- GALK1 (galactokinase 1): Galactokinase deficiency (ORPHA:79237, frequent)
- FDXR (ferredoxin reductase): multiple mitochondrial dysfunctions syndrome 9B (OMIM:620887, 1/1)
- HSF4 (heat shock transcription factor 4): cataract 5 multiple types (OMIM:116800)
- LIM2 (lens intrinsic membrane protein 2): cataract 19 multiple types (OMIM:615277, 4/14)
- IMPG2 (interphotoreceptor matrix proteoglycan 2): retinitis pigmentosa 56 (OMIM:613581, 1/12)
- MIP (major intrinsic protein of lens fiber): cataract 15 multiple types (OMIM:615274)
- NHS (NHS actin remodeling regulator): Nance-Horan syndrome (OMIM:302350, 2/2); cataract 40 (OMIM:302200)
- EFEMP1 (EGF-like fibulin extracellular matrix protein 1): Glaucoma 1, Open Angle, H (OMIM:611276, 2/5)
- UBAP1L (ubiquitin associated protein 1 like): Zeitz-Han retinal dystrophy (OMIM:621558, 1/1)
- FTL (ferritin light chain): hereditary hyperferritinemia with congenital cataracts (OMIM:600886)
- SLC2A1 (solute carrier family 2 member 1): Stomatin-Deficient Cryohydrocytosis with Mental Retardation, Seizures, Cataracts, and Massive Hepatosplenomegaly (OMIM:608885, 1/1)
- BFSP1 (beaded filament structural protein 1): cataract 33 (OMIM:611391)
- NHEJ1 (non-homologous end joining factor 1): Microphthalmia/Coloboma 13 (OMIM:620968, 1/1)
- GJA8 (gap junction protein alpha 8): cataract 1 multiple types (OMIM:116200, 10/10)

Further genes annotated to more specific terms (3):
CRYBB2, GJA5, VIM

Identifier: HP:0100018
Synonyms: Yellowish cloudy center of lens; Yellowish cloudy centre of lens
Parent terms: is a Zonular cataract
Child terms with annotated genes: Diffuse nuclear cataract (1); Nuclear punctate cataract (4); Aculeiform cataract (1)
